Relations of Homo sapiens NOTCH1 in curated interaction databases, through Pathway Commons

NOTCH1 interacts with ABL1 (IntAct) [PMID 27229929]; ABTB2 (BioGRID) [PMID 33961781]; ACE2 (BioGRID) [PMID 37499664]; ADAM10 (BioGRID) [PMID 28611181]; ADAM17 (HPRD) [PMID 10882063]; AKT1 (BioGRID) [PMID 18440314, 27229929]; ANAPC1 (IntAct/BioGRID) [PMID 23022380]; ANAPC5 (IntAct/BioGRID) [PMID 23022380]; ANAPC7 (IntAct/BioGRID) [PMID 23022380]; ANKRD44 (IntAct/BioGRID) [PMID 26186194, 28514442, 33961781]; APBA1 (BIND/HPRD) [PMID 14756819]; APBB1 (BioGRID) [PMID 17368826]; APP (BioGRID) [PMID 16175584, 17368826]; ARF6 (BioGRID) [PMID 34079125]; ARHGEF2 (IntAct/BioGRID) [PMID 23022380]; ARIH1 (IntAct/BioGRID) [PMID 23022380]; ARIH2 (IntAct/BioGRID) [PMID 23022380]; ARL6IP5 (IntAct/BioGRID) [PMID 27229929]; ARMC8 (IntAct/BioGRID) [PMID 23022380]; ARRB1 (BioGRID) [PMID 23886940, 31822496]; ASCC3 (IntAct/BioGRID) [PMID 23022380]; ATM (IntAct/DIP) [PMID 25895060]; ATP6V1D (BioGRID) [PMID 33961781]; B3GALT4 (IntAct/BioGRID) [PMID 27229929]; BCL11B (IntAct/BioGRID) [PMID 23022380].
NOTCH1 interacts with BLOC1S1 (HPRD) [PMID 10747963]; C11orf52 (BioGRID) [PMID 34079125]; C9orf163 (BioGRID) [PMID 33961781]; CACNA1A (IntAct/BioGRID) [PMID 21078624]; CAMK4 (BioGRID) [PMID 23103515]; CAND1 (IntAct/BioGRID) [PMID 23022380]; CARMIL2 (IntAct/BioGRID) [PMID 23022380]; CASR (BioGRID) [PMID 17573339]; CAV1 (BioGRID) [PMID 34079125]; CBL (BioGRID/HPRD) [PMID 11777909, 26052821]; CCN3 (BioGRID/HPRD) [PMID 12050162]; CCN6 (BioGRID) [PMID 33961781]; CCT3 (IntAct/BioGRID) [PMID 23022380]; CCT6A (IntAct/BioGRID) [PMID 23022380]; CCT8 (IntAct/BioGRID) [PMID 23022380]; CCZ1 (IntAct/BioGRID) [PMID 23022380]; CCZ1B (IntAct/BioGRID) [PMID 23022380]; CDC23 (IntAct/BioGRID) [PMID 23022380]; CDC27 (IntAct/BioGRID) [PMID 23022380]; CDC42 (BioGRID) [PMID 31871319]; CDH1 (BioGRID) [PMID 25468996]; CEP57L1 (IntAct/BioGRID) [PMID 27229929]; CFC1 (BioGRID) [PMID 33961781]; CFTR (IntAct) [PMID 36012204]; CHD4 (IntAct/BioGRID) [PMID 23022380].
NOTCH1 interacts with CLDN4 (BioGRID) [PMID 36237976]; CLEC2B (BioGRID) [PMID 33961781]; CNOT1 (IntAct/BioGRID) [PMID 23022380]; CNTN1 (BioGRID/HPRD) [PMID 14567914]; COL4A6 (IntAct/BioGRID) [PMID 27229929]; CST9L (BioGRID) [PMID 33961781]; CTDSPL (IntAct/BioGRID) [PMID 27880917]; CTNNB1 (IntAct/BioGRID) [PMID 19000719, 33189893]; CUL3 (BioGRID) [PMID 25401743, 35563538]; DAB1 (BioGRID) [PMID 22394407]; DAZAP2 (IntAct/BioGRID) [PMID 27229929]; DDR1 (BioGRID) [PMID 21398698]; DDX17 (IntAct/BioGRID) [PMID 23022380]; DHX15 (IntAct/BioGRID) [PMID 23022380]; DHX8 (IntAct/BioGRID) [PMID 23022380]; DIRAS3 (BioGRID) [PMID 34079125]; DKK2 (BioGRID) [PMID 33961781]; DLK2 (IntAct/BioGRID) [PMID 28514442, 33961781]; DLL1 (BioGRID/HPRD) [PMID 11006133, 18676613]; DLL4 (HPRD) [PMID 10837024]; DTX1 (BioGRID/HPRD) [PMID 11226752, 11564735, 11731257, 11869684, 17573339, 20208568 and 1 more]; DTX2 (BioGRID/HPRD) [PMID 11226752, 35198878]; DTX4 (BioGRID) [PMID 28611181]; EDN3 (BioGRID) [PMID 33961781]; EGFL7 (BioGRID) [PMID 19503073].
NOTCH1 interacts with EIF3F (BioGRID) [PMID 21124883]; ELOVL5 (BioGRID) [PMID 34079125]; ELSPBP1 (BioGRID) [PMID 33961781]; EP300 (BioGRID/HPRD) [PMID 11604511, 14500836, 19838210, 22100894]; EPN1 (BioGRID) [PMID 20573067]; ERH (IntAct/BioGRID) [PMID 23022380]; EXT1 (IntAct/BioGRID) [PMID 27229929]; FAM185A (IntAct/BioGRID) [PMID 27229929]; FANCA (BioGRID) [PMID 19321451]; FANCC (BioGRID) [PMID 19321451]; FANCF (BioGRID) [PMID 19321451]; FANCG (BioGRID) [PMID 19321451]; FBP1 (BioGRID) [PMID 32041737]; FBXO2 (BioGRID) [PMID 33961781]; FBXW7 (IntAct/DIP/BioGRID/HPRD) [PMID 11425854, 11461910, 11585921, 17526737, 17646408, 17646409 and 20 more]; FLOT1 (BioGRID) [PMID 34079125]; FOXD4L6 (BioGRID) [PMID 33961781]; FRYL (IntAct/BioGRID) [PMID 23022380]; FURIN (HPRD) [PMID 9653148]; GATAD2B (IntAct/BioGRID) [PMID 23022380]; GFI1B (IntAct/BioGRID/HPRD) [PMID 16713569]; GJA1 (BioGRID) [PMID 34079125]; GJD3 (BioGRID) [PMID 34079125]; GOLGA2 (IntAct/BioGRID) [PMID 27229929]; GOPC (IntAct/BioGRID) [PMID 27229929].
NOTCH1 interacts with GPS1 (IntAct/BioGRID) [PMID 23022380]; GSK3B (BioGRID/HPRD) [PMID 12123574]; HCFC1 (IntAct/BioGRID) [PMID 23022380]; HCLS1 (IntAct/BioGRID) [PMID 23022380]; HDAC1 (IntAct/BioGRID) [PMID 23022380]; HEY1 (BioGRID) [PMID 24684754]; HGF (BioGRID) [PMID 33961781]; HGS (BioGRID) [PMID 24662486]; HIF1A (IntAct/DIP) [PMID 18427106]; HIF1AN (IntAct) [PMID 26752685]; HLTF (IntAct/BioGRID) [PMID 23022380]; HMGN5 (IntAct/BioGRID) [PMID 27229929]; HOXA1 (IntAct/BioGRID) [PMID 21653829]; HRAS (IntAct/BioGRID) [PMID 30194290, 30442766, 30639242]; HSP90AB1 (BioGRID) [PMID 28143869]; HTATSF1 (IntAct/BioGRID) [PMID 23022380]; IFI16 (IntAct/BioGRID) [PMID 23022380]; IFNAR1 (BioGRID) [PMID 33961781]; IGFBP4 (BioGRID) [PMID 33961781]; IGFL3 (BioGRID) [PMID 33961781]; IGSF5 (BioGRID) [PMID 33961781]; IKZF1 (IntAct/BioGRID) [PMID 23022380]; IKZF2 (IntAct/BioGRID) [PMID 23022380]; IKZF3 (IntAct/BioGRID) [PMID 23022380]; ILK (BioGRID) [PMID 17526737].
NOTCH1 interacts with IPO5 (IntAct/BioGRID) [PMID 23022380]; ITCH (BioGRID/HPRD) [PMID 10940313, 12682059, 23886940]; JAG1 (IntAct/DIP/BioGRID/HPRD) [PMID 11006133, 18660822, 20720151, 21820430, 23086448]; JAG2 (BioGRID/HPRD) [PMID 11006133]; KAT2A (HPRD) [PMID 10747963]; KAT2B (HPRD) [PMID 10747963, 14500836]; KAT5 (BioGRID) [PMID 17368826, 17636029]; KCNJ2 (IntAct) [PMID 32541000]; KCNK3 (IntAct) [PMID 36012204]; KCTD10 (BioGRID) [PMID 25401743]; KDM1A (IntAct/BioGRID) [PMID 23022380]; KIAA1191 (IntAct/BioGRID) [PMID 27229929]; KIF2A (IntAct/BioGRID) [PMID 23022380]; KIF3A (IntAct/BioGRID) [PMID 23022380]; KPNB1 (IntAct/BioGRID) [PMID 23022380, 26893479]; KRAS (IntAct/BioGRID) [PMID 30194290, 30442766, 34079125]; LAMP1 (BioGRID) [PMID 24662486, 29440432, 34079125]; LAMTOR1 (BioGRID) [PMID 34079125]; LATS2 (BioGRID) [PMID 24255178]; LCK (BioGRID/HPRD) [PMID 12682059, 14583609]; LEF1 (BioGRID/HPRD) [PMID 11604490]; LFNG (HPRD) [PMID 10935626]; LGALS1 (BioGRID) [PMID 33961781]; LILRB2 (IntAct) [PMID 25714926]; LIMK2 (IntAct/BioGRID) [PMID 23022380].
NOTCH1 interacts with LINC02907 (BioGRID) [PMID 27229929]; LNX2 (IntAct/BioGRID) [PMID 27229929]; LPAR2 (BioGRID) [PMID 33961781]; LRBA (IntAct/BioGRID) [PMID 23022380]; LRCH1 (IntAct/BioGRID) [PMID 23022380]; LYN (BioGRID) [PMID 34079125]; MAGEA1 (BioGRID) [PMID 28459460]; MAGED1 (IntAct/BioGRID) [PMID 27229929]; MAML1 (IntAct/DIP/BioGRID/HPRD) [PMID 11101851, 11390662, 11997524, 12370315, 12644465, 16530044 and 13 more]; MAML2 (IntAct/BioGRID/HPRD) [PMID 12370315, 19995916, 20361945]; MAML3 (IntAct/BioGRID) [PMID 12370315, 19995916, 20361945, 23022380]; MAP1LC3A (BioGRID) [PMID 27806347, 30207627]; MAP3K1 (BioGRID) [PMID 27806347]; MAPK1 (IntAct/BioGRID) [PMID 23022380]; MARCHF1 (BioGRID) [PMID 33961781]; MARCKS (BioGRID) [PMID 34079125]; MAU2 (IntAct/BioGRID) [PMID 23022380]; MBD1 (IntAct/BioGRID) [PMID 21653829]; MCM3 (IntAct/BioGRID) [PMID 23022380]; MCM5 (IntAct/BioGRID) [PMID 23022380]; MDM2 (BioGRID) [PMID 22128911, 23252402]; MDN1 (IntAct/BioGRID) [PMID 23022380]; MED23 (IntAct/BioGRID) [PMID 23022380]; MED25 (IntAct/BioGRID) [PMID 23022380]; MEF2C (HPRD) [PMID 10082551].
NOTCH1 interacts with MFNG (HPRD) [PMID 10935626]; MKRN2 (BioGRID) [PMID 32460013]; MMS19 (IntAct/BioGRID) [PMID 23022380]; MOB1A (IntAct/BioGRID) [PMID 23022380]; NBEA (IntAct/BioGRID) [PMID 23022380]; NBN (DIP) [PMID 25895060]; NCKAP1L (IntAct/BioGRID) [PMID 23022380]; NCSTN (BIND) [PMID 16096062]; NEDD4 (BioGRID) [PMID 33262943]; NEDD4L (BioGRID) [PMID 23886940]; NFKB1 (IntAct/BioGRID/HPRD) [PMID 8642313, 11418662, 16319921]; NLK (BioGRID) [PMID 20118921]; NOTCH2 (IntAct/BioGRID) [PMID 23022380]; NOTCH3 (IntAct/BioGRID) [PMID 23022380]; NRAS (IntAct/BioGRID) [PMID 30194290, 30442766, 30639242]; NTN5 (BioGRID) [PMID 33961781]; NUMB (BioGRID/HPRD) [PMID 8755477, 12682059, 23252402]; NUMBL (HPRD) [PMID 9169836, 17116748]; OCLN (BioGRID) [PMID 34079125]; OTUD7B (BioGRID) [PMID 36351890]; PAK1 (IntAct) [PMID 33189893]; PAQR4 (BioGRID) [PMID 27229929]; PARP1 (IntAct/BioGRID) [PMID 23022380]; PBRM1 (IntAct/BioGRID) [PMID 23022380]; PDS5A (IntAct/BioGRID) [PMID 23022380].
NOTCH1 interacts with PHF8 (IntAct/BioGRID) [PMID 23022380]; PIK3CA (BioGRID) [PMID 14583609]; PIK3CG (HPRD) [PMID 14583609]; PIN1 (IntAct) [PMID 19151708]; POFUT1 (HPRD) [PMID 12697902]; POU2AF1 (IntAct/BioGRID) [PMID 27229929]; PPP1R12B (BioGRID) [PMID 33961781]; PPP2CA (IntAct/BioGRID) [PMID 23022380]; PPP2CB (BioGRID) [PMID 23022380]; PPP2R1A (IntAct/BioGRID) [PMID 23022380]; PPP2R2A (IntAct/BioGRID) [PMID 23022380]; PPP6R1 (IntAct/BioGRID) [PMID 23022380]; PPP6R3 (IntAct/BioGRID) [PMID 23022380]; PRG2 (BioGRID) [PMID 33961781]; PRKAA1 (IntAct/BioGRID) [PMID 23022380]; PRKCD (BioGRID) [PMID 24662486]; PRKDC (IntAct/BioGRID) [PMID 23022380]; PRPF19 (IntAct/BioGRID) [PMID 23022380]; PRPF6 (IntAct/BioGRID) [PMID 23022380]; PRPF8 (IntAct/BioGRID) [PMID 23022380]; PSEN1 (BioGRID/HPRD) [PMID 10077672, 14622115, 28351972]; PSEN2 (HPRD) [PMID 10497236, 11090127, 11518718, 20361945]; PTBP1 (IntAct/BioGRID) [PMID 23022380]; PTBP3 (IntAct/BioGRID) [PMID 23022380]; RAB11A (BioGRID) [PMID 34079125].
NOTCH1 interacts with RAB2A (BioGRID) [PMID 34079125]; RAB35 (BioGRID) [PMID 34079125]; RAB4A (BioGRID) [PMID 29440432]; RAB5A (BioGRID) [PMID 24662486]; RAB5C (BioGRID) [PMID 34079125]; RAB7A (BioGRID) [PMID 24662486]; RAC1 (BioGRID) [PMID 31871319]; RAC2 (BioGRID) [PMID 31871319]; RAC3 (BioGRID) [PMID 31871319]; RANBP10 (IntAct/BioGRID) [PMID 23022380]; RANBP9 (IntAct/BioGRID) [PMID 23022380]; RB1 (IntAct/BioGRID) [PMID 23022380]; RBBP4 (IntAct/BioGRID) [PMID 23022380]; RBM10 (IntAct/BioGRID) [PMID 23022380]; RBP3 (HPRD) [PMID 11511084]; RBPJ (IntAct/DIP/BioGRID/HPRD) [PMID 7566092, 8749394, 9111040, 10713164, 11390662, 11511084 and 30 more]; REL (IntAct/HPRD) [PMID 16319921]; RELA (BioGRID/HPRD) [PMID 8642313]; RFC1 (IntAct/BioGRID) [PMID 23022380]; RFC4 (IntAct/BioGRID) [PMID 23022380]; RFX1 (IntAct/BioGRID) [PMID 23022380]; RHBDL2 (BioGRID) [PMID 36351890]; RHOA (IntAct/BioGRID) [PMID 27229929, 31871319]; RHOB (BioGRID) [PMID 31871319, 34079125]; RHOC (BioGRID) [PMID 31871319].
NOTCH1 interacts with RHOD (BioGRID) [PMID 31871319]; RHOF (BioGRID) [PMID 31871319]; RHOG (BioGRID) [PMID 31871319]; RHOH (BioGRID) [PMID 31871319]; RHOJ (BioGRID) [PMID 31871319]; RHOQ (BioGRID) [PMID 31871319]; RHOU (BioGRID) [PMID 31871319]; RHOV (BioGRID) [PMID 31871319]; RIF1 (IntAct/BioGRID) [PMID 23022380]; RING1 (IntAct/BioGRID) [PMID 23022380]; RMC1 (IntAct/BioGRID) [PMID 23022380]; RND1 (BioGRID) [PMID 31871319]; RND2 (BioGRID) [PMID 31871319]; RND3 (BioGRID) [PMID 26108681, 31871319]; RNF2 (IntAct/BioGRID) [PMID 23022380]; RNF40 (IntAct/BioGRID) [PMID 23022380]; ROCK1 (IntAct/BioGRID) [PMID 23022380]; RPS27A (DIP) [PMID 17909182, 20823234, 25344755]; RTRAF (IntAct/BioGRID) [PMID 23022380]; RUNX1 (IntAct/BioGRID) [PMID 23022380]; RUNX3 (BioGRID) [PMID 19800882]; SART1 (IntAct/BioGRID) [PMID 23022380]; SCAMP2 (HPRD) [PMID 12370315]; SEC61B (BioGRID) [PMID 32788342]; SHANK3 (BioGRID) [PMID 21653829].
NOTCH1 interacts with SIAH1 (BioGRID) [PMID 35961388]; SIRPD (BioGRID) [PMID 33961781]; SLFN11 (IntAct/BioGRID) [PMID 23022380]; SLFN5 (IntAct/BioGRID) [PMID 23022380]; SMAD3 (BioGRID/HPRD) [PMID 14638857]; SMAD9 (IntAct/BioGRID) [PMID 23022380]; SMARCA4 (IntAct/BioGRID) [PMID 23022380]; SMARCA5 (IntAct/BioGRID) [PMID 23022380]; SMARCC1 (IntAct/BioGRID) [PMID 23022380]; SMARCC2 (IntAct/BioGRID) [PMID 23022380]; SMC1A (IntAct/BioGRID) [PMID 23022380]; SMC3 (IntAct/BioGRID) [PMID 23022380]; SMCHD1 (IntAct/BioGRID) [PMID 23022380]; SNAI1 (BioGRID) [PMID 22128911]; SNW1 (BIND/IntAct/BioGRID/HPRD) [PMID 10713164, 11404076, 15546612, 17573339]; SQSTM1 (BioGRID) [PMID 27806347, 30207627]; SRRT (IntAct/BioGRID) [PMID 23022380]; STC1 (BioGRID) [PMID 29196129]; STK38 (IntAct/BioGRID) [PMID 23022380, 35508987]; STUB1 (BioGRID) [PMID 28143869]; STX4 (BioGRID) [PMID 34079125]; STX6 (BioGRID) [PMID 34079125]; STX7 (BioGRID) [PMID 34079125]; TAB1 (IntAct/BioGRID) [PMID 23022380]; TAF1 (BioGRID) [PMID 35419917].
NOTCH1 interacts with TARBP2 (BioGRID) [PMID 28174252]; TBL1XR1 (IntAct/BioGRID) [PMID 23022380]; TCF12 (IntAct/BioGRID) [PMID 23022380]; TGFBR1 (BioGRID) [PMID 24399296]; TGOLN2 (BioGRID) [PMID 35696571]; TLE3 (IntAct/BioGRID) [PMID 27229929]; TMEM17 (IntAct/BioGRID) [PMID 26638075]; TNPO1 (IntAct/BioGRID) [PMID 23022380]; TOP2B (IntAct/BioGRID) [PMID 23022380]; TOP3B (BioGRID) [PMID 35748872]; TRAPPC10 (IntAct/BioGRID) [PMID 23022380]; TRAPPC9 (IntAct/BioGRID) [PMID 23022380]; TRIM25 (BioGRID) [PMID 29117863]; TRIM28 (IntAct/BioGRID) [PMID 23022380]; TRIM3 (BioGRID) [PMID 26893479]; TRIM32 (IntAct/BioGRID) [PMID 23022380]; TRIM37 (BioGRID) [PMID 32908313]; TRIM67 (BioGRID) [PMID 36215168]; UBA52 (DIP) [PMID 17909182, 20823234, 25344755]; UBB (DIP) [PMID 17909182, 20823234, 25344755]; UBC (IntAct/DIP) [PMID 17909182, 20823234, 25344755]; USP10 (BioGRID) [PMID 30975888]; USP11 (IntAct/BioGRID) [PMID 23022380]; USP12 (BioGRID) [PMID 22778262]; USP15 (IntAct/BioGRID) [PMID 23022380].
NOTCH1 interacts with USP18 (BioGRID) [PMID 33051403]; USP2 (BioGRID) [PMID 30975888]; USP7 (IntAct/BioGRID) [PMID 23022380, 30224337, 30370059]; USP8 (BioGRID) [PMID 31527799]; VAV1 (IntAct/BioGRID) [PMID 23022380]; VEGFD (BioGRID) [PMID 33961781]; VIRMA (BioGRID) [PMID 29507755]; VPS11 (IntAct/BioGRID) [PMID 23022380]; VPS39 (IntAct/BioGRID) [PMID 23022380]; WDR11 (IntAct/BioGRID) [PMID 23022380]; WDR12 (HPRD) [PMID 11827460]; WDR6 (IntAct/BioGRID) [PMID 23022380]; WIZ (IntAct/BioGRID) [PMID 23022380]; WNT10A (BioGRID) [PMID 33961781]; WNT2 (BioGRID) [PMID 33961781]; WNT3A (BioGRID) [PMID 33961781]; WWP1 (BioGRID) [PMID 16785210]; WWTR1 (IntAct/BioGRID) [PMID 23022380]; XIAP (IntAct/BioGRID/HPRD) [PMID 17318174]; XPO5 (IntAct/BioGRID) [PMID 23022380]; XRCC6 (IntAct/BioGRID/HPRD) [PMID 16169070]; YY1 (BioGRID/HPRD) [PMID 12913000]; ZBED4 (IntAct/BioGRID) [PMID 23022380]; ZBTB2 (IntAct/BioGRID) [PMID 23022380]; ZDHHC12 (BioGRID) [PMID 33961781].
NOTCH1 interacts with ZFPL1 (BioGRID) [PMID 34079125]; ZMIZ1 (BioGRID) [PMID 26522984]; ZNF707 (BioGRID) [PMID 33961781]; ZNF74 (BioGRID) [PMID 33961781]; ZRANB1 (BioGRID) [PMID 35944360].
NOTCH1 is in a complex with CCNT1 (CORUM) [PMID 15546612]; CDK7 (CORUM) [PMID 15546612]; CDK8 (CORUM) [PMID 15546612]; CDK9 (CORUM) [PMID 15546612]; EP300 (CORUM) [PMID 15546612]; INPP5K (CORUM) [PMID 15546612]; LCK (CORUM) [PMID 14583609]; MAML1 (IntAct/CORUM) [PMID 11390662, 11997524, 14681455, 15546612, 16530044, 19907488 and 1 more]; MAML3 (CORUM) [PMID 12370315]; MED1 (CORUM) [PMID 15546612]; PIK3R1 (CORUM) [PMID 14583609]; POLR2A (CORUM) [PMID 15546612]; RBPJ (IntAct/CORUM) [PMID 11390662, 11997524, 12374742, 12913000, 14681455, 15546612 and 3 more]; SUPT16H (CORUM) [PMID 15546612]; SUPT6H (CORUM) [PMID 15546612]; YY1 (CORUM) [PMID 12913000].